polysaccharide catabolic process
Arabidopsis thaliana, Gene Ontology annotations

The chemical reactions and pathways resulting in the breakdown of a polysaccharide, a polymer of many (typically more than 10) monosaccharide residues linked glycosidically.

Identifier: GO:0000272
Synonyms: polysaccharide breakdown; polysaccharide catabolism; polysaccharide degradation
Parent terms: is a polysaccharide metabolic process; is a macromolecule catabolic process; is a carbohydrate catabolic process
Child terms with annotated genes: glucan catabolic process (41); arabinan catabolic process (8); cell wall polysaccharide catabolic process (3); pectin catabolic process (108); hemicellulose catabolic process (20)
Aspect: biological process
Evidence codes: IBA biological aspect of ancestor; IEA electronic annotation

Genes annotated directly (1):
- DPE1 (disproportionating enzyme): involved in, IBA

Genes annotated directly: involved in, IEA (24):
AT5G17500 BAM6 AT3G10890 CT-BMY BAM2 AT3G26140 MAN5 AT1G13130 XYL4 BAM5 BAM4 BAM7 BAM1 BXL3 AT3G30540 MAN1 AT3G26130 MAN7 AT3G10900 MAN2 MAN6 AT5G16700 BMY3 BMY2

Further genes annotated to more specific terms (162):
AT2G47550, AT4G33810, PHS1, AT5G64640, AT3G47010, AT4G33860, ATG18D, AT4G32370, AT2G02720, AT3G43270, HAE, AT5G63180, ATPMEPCRD, PME38, AT5G27530, AT5G04970, AT3G01270, PMR6, DBE1, LSF2, VGDH1, AT3G50990, AT5G55720, AT3G19620, AT4G33830,
PME3, LSF1, PPME1, AT5G07430, ATPMEPCRC, RHS12, AT3G07010, AT3G27980, AT4G35670, AT4G32375, PME44, PME61, AT3G24130, AT3G05620, BXL1, AT5G26810, AT2G26440, PME2, PGAZAT, AT5G49180, AT5G15110, APG12B, ATG18B, VGD1, ATG3,
AT1G11590, PE11, AT5G44840, AT4G24780, XYL1, AT1G11920, G18E, AT4G33820, AT4G03930, RXF12, AT5G61680, ASD1, AT5G48900, AT3G06830, AT3G53190, AT5G27870, AT1G02810, AT1G67750, BGLU42, AT5G19730, RHS14, AT5G44830, AT3G42160, QRT1, AT5G07410,
AT4G33230, AT3G24230, AT3G47040, AT5G20860, ATG12A, AT1G04680, AT3G47400, ATG18C, ISA3, AT2G47280, AT1G05310, AT5G51500, AT3G27400, AT1G30350, AT5G07420, AT4G38300, ASD2, QRT2, AT3G26610, AT5G09280, AT4G02300, AT3G24670, IDA, AT1G18310, PME5,
AT2G19150, PME31, PME1, AT5G20950, AT4G02320, AT3G47670, AT4G22090, AT59, VGDH2, BXL2, AT2G36710, AT1G23200, AtATG18a, AT3G62710, RCP1, ABI4, FBP, AT3G09540, AT3G60730, SEX4, AT5G10560, PHS2, AT5G04310, PMEPCRA, AT1G11370,
DPE2, AT4G13710, PWD, ATPMEPCRB, AT5G18990, ISA1, AT3G49220, AT2G45220, AT1G10050, AT4G15980, PMEPCRF, SEX1, AT2G14690, AT4G08160, AT2G26450, PME7, AT3G15720, AT4G02250, AT5G04960, AT5G09760, ATG2, AT5G15870, AT5G09700, AT3G47050, AT1G78060,
AT3G05610, AMY3, LDA, AT2G36700, AT3G10720, ATG10, AT5G04885, AT4G32380, AT4G13210, AT3G17060, ADPG1, AT5G51490
